microRNA set: TLK2
Species: Homo sapiens
Database: miEAA, NPInter mature

microRNAs (27):
- hsa-miR-3198
- hsa-miR-2054
- hsa-miR-1-3p
- hsa-miR-518c-3p
- hsa-miR-526b-3p
- hsa-miR-518f-3p
- hsa-miR-519a-3p
- hsa-miR-206
- hsa-miR-137-3p
- hsa-miR-518d-3p
- hsa-miR-629-3p
- hsa-miR-4309
- hsa-miR-519c-3p
- hsa-miR-320a-3p
- hsa-miR-519b-3p
- hsa-miR-93-3p
- hsa-miR-765
- hsa-miR-4429
- hsa-miR-613
- hsa-miR-320b
- hsa-miR-320c
- hsa-miR-320d
- hsa-miR-519d-3p
- hsa-miR-4317
- hsa-miR-122-3p
- hsa-miR-146a-3p
- hsa-miR-630
